GO term: P-type monovalent copper transporter activity
Species: Drosophila melanogaster
Database: Gene Ontology annotations
Description: Enables the transfer of a solute or solutes from one side of a membrane to the other according to the reaction: ATP + H2O + Cu+(in) = ADP + phosphate + Cu+(out).
Identifier: GO:0140581
Parent terms: is a copper ion transmembrane transporter activity; is a P-type ion transporter activity; is a ATPase-coupled monoatomic cation transmembrane transporter activity
Aspect: molecular function
Evidence codes: IBA biological aspect of ancestor; IEA electronic annotation; ISS sequence or structural similarity

Genes annotated directly (1):
- ATP7 (ATP7): enables, IEA; ISS; IBA
